Disease: Laurence-Moon syndrome
Species: Rattus norvegicus
Database: Rat Genome Database disease ontology annotations
Description: A syndrome characterized by pituitary dysfunction, childhood onset ataxia, peripheral neuropathy, spastic paraplegia, and chorioretinopathy that has material basis in homozygous or compound heterozygous mutation in the PNPLA6 gene on chromosome 19p13.2.
Identifier: DOID:1930
Synonyms: LNMS
Parent terms: is a autosomal recessive disease; is a hypothalamic disease; is a syndrome; is a Multiple Abnormalities
Evidence codes: ISO sequence orthology

Genes annotated directly (1):
- Pnpla6 (patatin like domain 6, lysophospholipase): ISO from CTD; ISO from OMIM; ISO from ClinVar PMID:25033069
